Organism: Homo sapiens
Source: Harmonizome dataset TargetScan Predicted Nonconserved microRNA Targets
Set type: microRNA
Association: target gene-microRNA associations predicted using nonconserved miRNA seed sequences
Measurement: association by computational motif search

Genes (253):
USP12, PFN4, CHRM2, SPOCK2, TBC1D3H, BORA, PLBD1, ATP6V1E1, SRP9, TBC1D3, GAPT, SFT2D2, ZNF2, KL, SAMD5, PRAMEF17, PRAMEF16, CXADR, ST6GAL2, GPR39, ZNF513, C5AR2, PI4KB, C12orf75, PANK3,
SCARF1, PKD1L1, TMPRSS13, LINC02915, TMEM218, ARIH1, WBP2NL, MYO6, IFNA2, SP7, TBC1D8B, LACC1, USH2A, ZNF678, SYNE1, CLOCK, FRMD4B, ANKRD20A3P, RAB27B, CXCR1, FAM13A, COLGALT1, FNTB, UBR5, C16orf82,
BPGM, IFNA17, CXCL12, CCL22, TRIM22, EGR4, AADAC, ZFP3, CHURC1-FNTB, SFR1, SHISA2, RNF149, IFNA4, IFNA10, PLA2G12A, IFNA21, SLC28A1, NCAM1, KCNJ13, ZNF202, EPHA1, LPCAT2, URI1, SPATA31D3, TMEM220,
IFNA16, MTCP1, RNF11, DMP1, SPATA31D4, CSRNP3, BEND4, SC5D, TMX3, CMTR2, GABBR2, ADAMTSL5, LMBRD2, DNALI1, GFOD1, CRYZL1, TADA1, MKNK2, COPS6, BPNT2, ANKRD28, ITPRID2, FMNL3, TRIM24, DCAF12,
DENND1B, KIAA1549L, ADCY6, DSC2, MAST4, TIGD2, PHC1, LAMTOR5, OR7D2, LMBR1, VCP, JAK1, TBC1D10C, PHF24, INHBE, HHIP, C8orf48, GSTM2, RND1, ACSM2A, DPH3, SLC46A3, TIMP2, C17orf100, BCL11B,
EYS, CAPN7, VDAC1, LRCH1, GIMAP6, FER1L6, TTR, IL17RD, TNFSF12, ADAM22, KLK10, ABCD3, TRPM8, MMP2, NUFIP2, DAPK2, SYNM, ALDH3A2, PRKAG3, CFAP263, PCDHAC1, AKAP6, C2orf42, ARK2C, VEPH1,
TRIM55, BNIP5, PNPLA4, APMAP, MAGEE1, DES, HDAC9, MED31, SUCLG2, CAPN1, NAA40, PDCD6IP, TTLL1, ARMC8, PPFIA1, SPATA6, CLEC12B, MORN4, WDR64, PKIB, NKIRAS1, SMIM17, PABIR2, UNKL, WSCD2,
VAPA, TSPAN2, SLITRK6, C3orf52, SRXN1, PIEZO2, TMEM138, SANBR, TOR1AIP2, ACAD9, MRNIP, ADD1, AP5M1, ZNF684, MRS2, THBS1, DYRK1A, TSHR, PSIP1, PDE5A, PAPSS2, ZCCHC4, ATP1A2, DSG4, KLF13,
SLC16A14, TBC1D2, SUZ12, IGF2BP1, TSPAN1, RNF220, MARS2, NT5C1B, TAC4, HAUS4, SPRYD7, ZNF354C, GRIA3, CXCL16, AKAP13, GCLC, UNK, EPGN, FOXD1, KRTAP20-3, MPC2, XIRP2, GJA4, NSUN4, ZNRF1,
RHD, LTV1, GPR137C, LRRFIP1, RGS7BP, PTPRG, IL21R, MAP7D3, SORBS2, IFRD2, ARL1, POF1B, B3GNT5, NAT9, UBA7, LCE3E, PTPRB, MINDY3, TGM5, GCNT4, LMO2, PDE1B, GALNT17, SAMD12, SLC48A1,
ATP2A2, PLN, EXO1

Gene list: hsa-miR-519e
Link: http://www.targetscan.org/cgi-bin/targetscan/vert_70/targetscan.cgi?mirg=hsa-miR-519e
